Organism: Homo sapiens
Source: KEA3, GTEx.coexp library
Content: genes co-expressed with the kinase across GTEx samples

Co-expressed genes (300):
ABCE1, ABI3BP, ACBD3, ADAM10, ADAM12, ADAM17, ADAM9, ADAMTS12, ADAMTS2, ADAMTS5, ADAMTS6, ADAMTSL1, ADM, AGAP2-AS1, ALDH1L2, AMOTL2, ANKRD28, ANXA2, ANXA5, ARL13B, ARSJ, ASAP1, ASCC3, ASPH, ATP13A3,
AXL, AZI2, BCL2L2-PABPN1, BICC1, BMPER, BRIX1, C6orf120, C8orf48, CALU, CCBE1, CCDC71L, CCDC80, CCL7, CCN4, CD109, CD248, CDC27, CDKN1A, CEP170, CHAMP1, CHML, CLEC11A, CLMAT3, CLMP, CMKLR2,
COL12A1, COL1A1, COL1A2, COL5A2, COL6A3, CRIM1, CRK, CSF1, CSNK1G3, CTHRC1, CTSL, CYP19A1, CYP7B1, CYTOR, DAB2, DCBLD1, DCBLD2, DDX21, DHX33, DIRC1, DKK1, DLC1, DOCK7, DSE, DSEL,
DTWD1, DYNC2H1, EDA2R, EIF2AK4, ELK3, EMC1, EPS8, EXT2, FAF2, FAP, FAT1, FBN1, FBN2, FGF2, FGF5, FGF7, FJX1, FKBP10, FKBP14, FKTN, FN1, FNDC3B, FOSL1, FOXD1, FRMD6,
FSTL1, GARS1, GAS6-DT, GDF5, GFPT2, GNB4, GNPNAT1, GOLT1B, GOPC, GPR176, GPX8, GREM1, GTF2H3, HAS2, HEATR1, HIF1A, HIF1A-AS1, HMGA2, HOXC-AS2, HOXC-AS3, HOXC6, HOXC8, HTR7P1, HYCC1, IFNE,
IGF2BP2, IGF2BP3, IKBIP, IL1R1, IL6ST, INSYN2B, ITGB1, ITPRIPL2, KCNK2, KDELR3, KIRREL1, LAMA4, LAMB1, LAMC1, LAMC1-AS1, LGALS1, LIMA1, LINC00517, LINC00525, LINC00595, LINC00601, LINC00607, LINC00619, LINC00960, LINC00968,
LINC01085, LINC01111, LINC01117, LINC01119, LINC01204, LINC01265, LINC01426, LINC01465, LINC01787, LINC01960, LINC02015, LINC02104, LINC02257, LINC02454, LOX, LOXL2, LRP1, LRP12, MAK16, MBTPS2, MED1, MIR199A2, MIR221, MIR4435-2HG, MIR4527HG,
MME, MMP14, MOSMO, MPP4, MSANTD3, MT2A, MTHFD1L, MYO1B, MYOF, MYOSLID, NABP1, NAV3, NECTIN3, NIP7, NRP1, NT5E, NUDCD1, OLFML3, OR1J4, OR1Q1, OR7E12P, OSMR, P3H1, PALM2AKAP2, PANX1,
PAPPA, PCDH18, PCDHGA10, PCDHGA11, PCDHGA12, PCDHGA4, PCDHGB4, PCOLCE, PLOD2, PLOD3, POGLUT2, PRKD1, PRR16, PRRX1, PSG1, PTGFR, PTX3, PXDN, RAI14, RASA3, RASAL2-AS1, RCN1, RCN3, RECK, RECQL,
REV3L, RFX8, RIMOC1, RLIM, RND3, RPSAP52, RUNX2, SAR1A, SBF2, SELENON, SEPTIN11, SHC1, SHOX2, SIM1, SLC1A5, SLC25A32, SLC38A6, SMURF2, SNAI2, SNAPC1, SOCS5, SP2-AS1, SPHK1, SPIN2A, SPOCD1,
SPRED2, SPRY4-AS1, SRGAP1, SRPX, SRPX2, SSB, SSH1, STC2, STEAP1, STEAP1B, SVEP1, SWINGN, TAF1B, TAOK1, TBC1D16, TENM3, THBS1, TMEM119, TMX3, TNFRSF10D, TNPO1, TNPO1-DT, TPM4, TRAM1, TRAM2,
TRIM44, TRIO, TSSC2, TWIST1, TWIST2, UAP1, ULBP1, ULBP3, UTP20, UTP23, UTP25, VASN, VEGFC, VGLL3, WNT5A, XPOT, XYLT1, YIPF5, YY2, ZNF281, ZNF469, ZNF621, ZNF670-ZNF695, ZNF697, ZNHIT6

Kinase: ABL2 (ABL proto-oncogene 2, non-receptor tyrosine kinase)
